Organism: Homo sapiens
Source: miEAA, NPInter precursor

microRNAs (1):
- hsa-mir-320a

microRNA set: TSPAN9
